Disease: mitochondrial complex IV deficiency nuclear type 1
Species: Caenorhabditis elegans
Database: Alliance of Genome Resources disease annotations
Description: A COX deficiency, benign infantile mitochondrial myopathy that has material basis in homozygous or compound heterozygous mutation in the SURF1 gene on chromosome 9q34.2.
Identifier: DOID:0070491
Synonyms: MC4DN1
Parent terms: is a autosomal recessive disease; is a COX deficiency, benign infantile mitochondrial myopathy
Evidence codes: IEA electronic annotation

Associated genes (1):
- sft-1 (SURF1-like protein): implicated via orthology, IEA based on SURF1 (Hsa), Surf1 (Dme)
